BST2
Homo sapiens, miEAA, NPInter mature

microRNAs (9):
- hsa-miR-129-2-3p
- hsa-miR-129-5p
- hsa-miR-21-3p
- hsa-miR-216a-3p
- hsa-miR-299-3p
- hsa-miR-330-3p
- hsa-miR-3681-3p
- hsa-miR-375-3p
- hsa-miR-590-3p
